Organism: Mus musculus
Source: TFLink, small- and large-scale evidence (part 2 of 2)

Targets, continued:
Mn1, Moap1, Mob2, Mob3a, Mob3c, Mogs, Morc2a, Morc3, Morf4l2, Morn1, Mpc1, Mpc2, Mphosph9, Mprip, Mpv17l, Mpv17l2, Mpzl1, Mreg, Mrgbp, Mrm1, Mroh8, Mrpl15, Mrpl17, Mrpl3, Mrpl39,
Mrpl40, Mrpl41, Mrpl43, Mrpl45, Mrpl48, Mrps15, Mrps26, Mrps27, Mrps6, Mrps7, Mrs2, Mrtfa, Mrtfb, Msh2, Msh6, Msi2, Msl2, Msl3, Msrb3, Mst1, Mt1, Mt2, Mta2, Mtap, Mtarc2,
Mtch1, Mtch2, Mtcl1, Mtdh, Mtfr1, Mtg1, Mtg2, Mthfd2l, Mthfr, Mtmr1, Mtmr10, Mtmr12, Mtmr2, Mtmr4, Mtnap1, Mtnd3, Mtnd4, Mtnd4l, Mtnd6, Mtres1, Mtrex, Mtrr, Mtss1, Mttp, Mtus1,
Mtx2, Mutyh, Mvb12b, Mvd, Mxd3, Mxd4, Mxi1, Myb, Myc, Mycbp, Mycbp2, Mydgf, Myh10, Myh9, Mylip, Myo18a, Myo19, Myo1b, Myo1c, Myo5a, Myo6, Myo9a, Myo9b, Myrf, N4bp2,
N4bp2l1, N4bp3, Naa12, Naa15, Naa16, Naa30, Naa35, Naa40, Naa50, Naa60, Nab1, Nab2, Nabp1, Nacc2, Nadk, Nadk2, Nae1, Naga, Nagk, Naglu, Nalf2, Nampt, Nanos1, Nans, Nap1l1,
Nap1l4, Napepld, Nat8f1, Nat9, Natd1, Nav1, Nav2, Naxe, Nbeal1, Nbeal2, Nbn, Ncbp1, Ncbp2, Ncbp2as2, Nceh1, Nck1, Nckap1, Nckipsd, Ncln, Ncoa2, Ncoa5, Ncoa6, Ncoa7, Ncor2, Ncs1,
Ndc1, Nde1, Ndel1, Ndfip1, Ndfip2, Ndnf, Ndrg1, Ndrg4, Ndufa10, Ndufa13, Ndufa6, Ndufaf4, Ndufs7, Ndufv2, Necab3, Nectin1, Nedd1, Nedd4, Nedd4l, Negr1, Nek11, Nek3, Nek6, Nek9, Nemp1,
Nfat5, Nfia, Nfic, Nfil3, Nfix, Nfkb1, Nfkb2, Nfkbia, Nfkbid, Nfkbiz, Nfrkb, Nfs1, Nfx1, Nfyb, Ngly1, Nherf2, Nhlrc1, Nhlrc3, Nhsl2, Nicol1, Nin, Ninj1, Nipa2, Nipsnap2, Nipsnap3b,
Nkapd1, Nkiras1, Nktr, Nkx1-1, Nlgn2, Nln, Nlrx1, Nmd3, Nme4, Nmrk1, Nmt2, Noa1, Noc2l, Noct, Nol4, Nol4l, Nol8, Nolc1, Nomo1, Nop56, Nop9, Nopchap1, Nos1ap, Noxo1, Npas2,
Npat, Npc1, Npcd, Npepl1, Npepps, Nphp3, Npr3, Nprl3, Nptn, Npy, Nr1d2, Nr2c2, Nr2f6, Nr3c2, Nr4a1, Nr4a2, Nrbf2, Nrdc, Nrep, Nrf1, Nrg4, Nrip1, Nrp2, Nrtn, Nrxn2,
Nsd2, Nsd3, Nsf, Nsmaf, Nsmce3, Nsmce4a, Nsun2, Nsun6, Nt5c, Nt5c2, Nt5c3, Nt5c3b, Nt5dc1, Nt5dc3, Nt5e, Nt5m, Ntan1, Nthl1, Ntn1, Ntn3, Ntrk1, Nuak1, Nuak2, Nucleolin, Nudcd2,
Nudt16, Nudt17, Nudt18, Nudt19, Nudt3, Nudt4, Nudt6, Nudt8, Nudt9, Nuf2, Nufip2, Numb, Numbl, Nup188, Nup210, Nup35, Nup50, Nup54, Nup58, Nus1, Nutf2, Nxn, Nxpe3, Nxph3, Nyap1,
Oard1, Obsl1, Ocel1, Odad1, Odad4, Odc1, Odf2l, Odr4, Ogdh, Ogfr, Ogfrl1, Ola1, Olfm1, Opa3, Oprd1, Optn, Orai1, Orai2, Orc3, Orc5, Ormdl1, Osbp2, Osbpl1a, Osbpl2, Osbpl8,
Oser1, Osgep, Osgin2, Ostm1, Otud1, Otud3, Otud4, Otud7b, Otulin, Otulinl, Oxct1, Oxr1, Oxsm, Oxsr1, P2rx4, P2rx5, P2ry14, P2ry2, P2ry6, P3h2, P4ha1, P4ha2, Pa2g4, Pabir1, Pabpc1,
Pabpc4, Pacrg, Pacs1, Pacs2, Pacsin1, Pafah1b1, Pafah1b2, Pag1, Paip1, Paip2b, Pak2, Pald1, Palm, Pals2, Pam, Pan3, Pank1, Pank2, Papola, Papss1, Paqr4, Paqr5, Paqr7, Pard3, Pard3b,
Pard6b, Park7, Parn, Parp12, Parp2, Parp6, Parp8, Pate2, Patl1, Patz1, Paxip1, Pbld1, Pbld2, Pbrm1, Pbx3, Pcbd2, Pcbp1, Pcbp2, Pccb, Pcdh1, Pcdh7, Pced1b, Pcgf2, Pcgf5, Pcgf6,
Pcid2, Pcif1, Pcmt1, Pcmtd1, Pcnx4, Pcsk4, Pcyox1l, Pcyt1a, Pdcd11, Pdcd2, Pde10a, Pde1b, Pde3b, Pde4a, Pde4d, Pde4dip, Pde5a, Pde7a, Pde8a, Pdf, Pdgfa, Pdgfb, Pdgfc, Pdia3, Pdia5,
Pdik1l, Pdk1, Pdk3, Pdlim2, Pdlim5, Pdlim7, Pdp1, Pdpk1, Pdpr, Pdrg1, Pds5a, Pds5b, Pdss1, Pdxdc1, Pdxk, Pdzd7, Pdzd8, Pdzrn3, Pea15a, Peak1, Peds1, Peg12, Peli1, Peli2, Pelo,
Penk, Per2, Per3, Pex10, Pex12, Pfkfb2, Pfkfb3, Pfkp, Pfn1, Pfn2, Pfn4, Pgam1, Pgam5, Pgap2, Pgap4, Pgap6, Pgbd5, Pggt1b, Pgls, Pgm2l1, Pgp, Pgrmc2, Phactr2, Phactr4, Phc2,
Pheta2, Phf1, Phf13, Phf14, Phf19, Phf20, Phf20l1, Phf23, Phf3, Phf6, Phf7, Phip, Phka1, Phkb, Phlda1, Phlda3, Phldb1, Phlpp1, Phlpp2, Phospho1, Phospho2, Phtf1, Phtf2, Pi4ka, Pias2,
Picalm, Pid1, Pierce2, Pigl, Pigm, Pigp, Pigw, Pih1d2, Pik3ap1, Pik3ca, Pik3cb, Pik3cd, Pik3ip1, Pik3r2, Pikfyve, Pim2, Pim3, Pink1, Pip4k2a, Pip4p1, Pip5k1b, Pip5k1c, Pisd, Pithd1, Pitpna,
Pitpnb, Pitpnc1, Pitpnm1, Pitpnm2, Pja2, Pkd2, Pkig, Pkmyt1, Pkn2, Pkn3, Pknox1, Pkp4, Pla2g12a, Pla2g6, Plaa, Plaat5, Plagl2, Plcb1, Plcb3, Plcg1, Plch2, Plcl1, Plcl2, Plcxd2, Pld2,
Pld6, Plec, Plek2, Plekha1, Plekha3, Plekha5, Plekha8, Plekhf1, Plekhf2, Plekhg1, Plekhg3, Plekhg5, Plekhh1, Plekhh3, Plekhm2, Plekho1, Plekho2, Plk2, Plk3, Plod1, Plpp1, Plpp5, Plppr3, Plxdc1, Plxnc1,
Pmepa1, Pmp22, Pms1, Pnpla7, Pnpla8, Pnrc1, Pnrc2, Poc1b, Pofut1, Pogk, Poglut3, Pola2, Pold2, Pold3, Pole, Pole4, Polg, Polg2, Poli, Polr2a, Polr2b, Polr2h, Polr3c, Polr3d, Polr3e,
Polr3g, Polr3h, Polrmt, Pom121, Pomgnt1, Pon2, Pop5, Pop7, Pou2f1, Pou4f1, Ppa1, Ppa2, Ppan, Ppard, Ppargc1b, Ppcs, Ppdpf, Ppfia1, Ppfibp1, Pphln1, Ppia, Ppib, Ppif, Ppm1a, Ppm1d,
Ppm1g, Ppm1l, Ppp1cb, Ppp1cc, Ppp1r12a, Ppp1r12c, Ppp1r13b, Ppp1r14a, Ppp1r15b, Ppp1r2, Ppp1r3c, Ppp1r3d, Ppp1r3e, Ppp1r8, Ppp1r9b, Ppp2ca, Ppp2cb, Ppp2r2d, Ppp2r3d, Ppp2r5a, Ppp3cc, Ppp3r1, Ppp4r1, Ppp4r2, Ppp4r3a,
Ppp6r1, Pprc1, Pradc1, Prag1, Prdm1, Prdm11, Prdx2, Prdx3, Prdx6, Prelid3a, Prep, Prex1, Prex2, Prickle1, Prim2, Primpol, Prkaa2, Prkab2, Prkaca, Prkag2, Prkar1a, Prkar1b, Prkar2a, Prkar2b, Prkca,
Prkcb, Prkcd, Prkce, Prkch, Prkcq, Prkcz, Prkd3, Prkn, Prmt3, Prmt7, Prodh, Prok2, Proser1, Proser2, Prpf19, Prpf3, Prpf38b, Prpf39, Prpf40a, Prps1l3, Prpsap1, Prr14l, Prr3, Prrc2a, Prrg4,
Prss16, Prss36, Prtn3, Prune2, Prxl2c, Psat1, Psd3, Psd4, Psen1, Psen2, Psip1, Psma4, Psma5, Psma6, Psma7, Psmb9, Psmc2, Psmd5, Psmg2, Psmg4, Pstk, Pstpip1, Pstpip2, Ptafr, Ptbp1,
Ptbp2, Ptbp3, Ptcd2, Ptch1, Ptges3, Ptges3l, Ptgfrn, Ptgr3, Ptk2, Ptma, Ptms, Ptov1, Ptp4a1, Ptp4a2, Ptp4a3, Ptpa, Ptpdc1, Ptpn1, Ptpn12, Ptpn2, Ptpn4, Ptpn5, Ptprk, Ptprm, Ptprs,
Ptpru, Pts, Pttg1ip, Puf60, Pum1, Pum2, Pura, Purb, Purg, Pus3, Pus7, Pusl1, Pvalb, Pvr, Pwwp2a, Pwwp2b, Pwwp3a, Pxdc1, Pxk, Pxmp2, Pxn, Pxylp1, Pygo2, Qdpr, Qki,
Qrfprl, Qser1, Qtgal, Qtman, R3hdm2, Rab11fip1, Rab11fip2, Rab11fip3, Rab14, Rab15, Rab23, Rab2a, Rab32, Rab35, Rab39a, Rab3a, Rab3gap2, Rab3il1, Rab3ip, Rab43, Rab5a, Rab5if, Rab6a, Rab6b, Rab8a,
Rabep1, Rabep2, Rabgap1l, Rabgef1, Rabif, Rac1, Rac3, Rad17, Rad23b, Rad9b, Radil, Rae1, Raf1, Rai1, Rai14, Rala, Ralb, Ralbp1, Ralgapa2, Ralgapb, Ralgds, Ralgps1, Ralgps2, Raly, Ran,
Ranbp1, Ranbp9, Rap1a, Rap1b, Rap1gds1, Rap2a, Rap2c, Rapgef1, Rapgef2, Rapgef3, Rapgef6, Rara, Rarg, Rars1, Rars2, Rasa1, Rasa2, Rasal2, Rasd2, Rasgef1a, Rasgef1c, Rasl11a, Rassf1, Rassf3, Rassf5,
Rassf8, Rb1, Rbak, Rbbp4, Rbbp6, Rbbp7, Rbbp8, Rbck1, Rbfa, Rbks, Rbl1, Rbm14, Rbm15b, Rbm20, Rbm25, Rbm33, Rbm38, Rbm43, Rbm47, Rbm4b, Rbm6, Rbm7, Rbmxl1, Rbpj, Rbpms,
Rbsn, Rc3h1, Rcan1, Rcan3, Rcbtb1, Rcbtb2, Rcc1, Rcc2, Rce1, Rcn2, Rcor2, Rcor3, Rcsd1, Rdh10, Rdx, Recql, Reep5, Reep6, Rela, Rell2, Relt, Repin1, Reps1, Rer1, Rere,
Resf1, Rest, Retreg1, Retreg2, Retreg3, Rev1, Rev3l, Rexo2, Rfc1, Rfk, Rflnb, Rfng, Rftn1, Rfx7, Rfxap, Rgcc, Rgl1, Rgl2, Rgs10, Rgs19, Rhbdd3, Rhbdf2, Rhbdl3, Rheb, Rhebl1,
Rhoa, Rhobtb1, Rhod, Rhog, Rhoh, Rhoq, Rhot1, Rhou, Rhpn2, Ric1, Ric8a, Rictor, Rif1, Rin3, Ring1, Riok2, Riox2, Ripk1, Ripply3, Rmdn1, Rmi1, Rmnd5a, Rmnd5b, Rmp64, Rnaseh1,
Rnaseh2a, Rnd2, Rnf103, Rnf11, Rnf111, Rnf115, Rnf123, Rnf126, Rnf128, Rnf13, Rnf130, Rnf139, Rnf14, Rnf144a, Rnf145, Rnf149, Rnf167, Rnf187, Rnf19a, Rnf19b, Rnf2, Rnf208, Rnf217, Rnf227, Rnf24,
Rnf32, Rnf38, Rnf44, Rnf7, Rnf8, Rnft1, Rnmt, Rnpepl1, Ro60, Rock1, Rock2, Rogdi, Romo1, Ropn1l, Rp9, Rpa1, Rpf1, Rpia, Rpl10a, Rpl15, Rpl21, Rpl22, Rpl22l1, Rpl29, Rpl3,
Rpl7, Rpl7a, Rplp2, Rpn2, Rpp38, Rprd1a, Rprd2, Rprml, Rps12, Rps13, Rps17, Rps19, Rps20, Rps21, Rps27l, Rps6, Rps6ka2, Rps6ka3, Rps6ka4, Rps8, Rpsa, Rptor, Rpusd4, Rragb, Rragc,
Rragd, Rrbp1, Rrm2b, Rrn3, Rrp1b, Rrp8, Rsad1, Rsbn1, Rsph3b, Rsrc1, Rtbdn, Rtf1, Rtn3, Rtn4, Rtn4r, Rubcn, Rufy2, Rufy3, Rundc3b, Runx1t1, Runx2, Runx3, Rusc2, Rwdd1, Rxrb,
Rxylt1, Rybp, Ryk, S1pr5, Sack1f, Sacm1l, Sacs, Sae1, Safb2, Samd15, Samd4, Samhd1, Samtor, Sanbr, Sar1a, Sash1, Satb1, Satb2, Sav1, Saxo6, Saysd1, Sbf2, Sbk1, Sbno1, Sc5d,
Scaf11, Scaf4, Scaf8, Scamp4, Scamp5, Scap, Scarb2, Sccpdh, Schip1, Sclt1, Scn1b, Sco2, Scrib, Sdc1, Sdc3, Sdc4, Sde2, Sdf4, Sdk1, Sec11a, Sec14l1, Sec16a, Sec24a, Sec24d, Sec31a,
Sec61a1, Sec61a2, Sec62, Sec63, Secisbp2, Selenof, Selenoi, Selenoo, Selenow, Sema3c, Sema3f, Sema4b, Senp3, Senp6, Senp8, Sephs1, Sephs2, Sepsecs, Septin10, Septin11, Septin2, Septin8, Serac1, Serf1, Serf2,
Serinc1, Serp1, Serpina3n, Sertad1, Sertad2, Sesn1, Sesn2, Sestd1, Set, Setd1b, Setd2, Setd5, Setdb2, Setx, Sf1, Sf3a2, Sf3b1, Sfi1, Sfmbt1, Sfr1, Sft2d2, Sfxn2, Sfxn3, Sgk1, Sgk3,
Sgms1, Sgms2, Sgpl1, Sgpp1, Sgsh, Sgsm2, Sgsm3, Sgtb, Sh2b2, Sh2b3, Sh2d5, Sh3bgrl3, Sh3bp4, Sh3bp5, Sh3gl1, Sh3glb1, Sh3glb2, Sh3kbp1, Sh3pxd2a, Sh3rf1, Sh3rf3, Sh3tc1, Shank1, Shb, Shcbp1l,
She, Shisa7, Shld2, Shmt1, Shoc2, Shox2, Shprh, Shq1, Siah1a, Sik2, Sike1, Sil1, Sinhcaf, Sipa1l1, Sipa1l3, Sir2l1, Siral2, Sirpa, Sirt1, Siva1, Ska3, Ski, Skic8, Skil, Skor1,
Skp1, Slain2, Slc10a1, Slc10a7, Slc11a2, Slc12a2, Slc12a4, Slc12a6, Slc15a4, Slc16a1, Slc16a14, Slc16a3, Slc16a6, Slc19a2, Slc1a1, Slc1a2, Slc1a4, Slc20a1, Slc20a2, Slc22a4, Slc22a5, Slc23a2, Slc25a11, Slc25a12, Slc25a13,
Slc25a16, Slc25a22, Slc25a25, Slc25a28, Slc25a29, Slc25a3, Slc25a32, Slc25a36, Slc25a38, Slc25a39, Slc25a4, Slc25a40, Slc25a42, Slc25a43, Slc25a48, Slc25a5, Slc25a51, Slc26a11, Slc26a2, Slc26a6, Slc27a2, Slc27a3, Slc27a4, Slc29a2, Slc2a1,
Slc2a13, Slc2a3, Slc2a6, Slc30a1, Slc30a3, Slc30a4, Slc31a2, Slc35a1, Slc35a3, Slc35a4, Slc35a5, Slc35b2, Slc35b3, Slc35c1, Slc35d1, Slc35e1, Slc35e3, Slc35f5, Slc35g1, Slc37a3, Slc38a1, Slc38a12, Slc38a2, Slc39a13, Slc39a14,
Slc39a6, Slc39a7, Slc41a2, Slc44a1, Slc45a4, Slc49a4, Slc4a11, Slc4a2, Slc4a3, Slc52a2, Slc5a3, Slc5a6, Slc61a1, Slc66a1, Slc66a2, Slc66a3, Slc68a2, Slc6a17, Slc6a21, Slc6a6, Slc6a8, Slc72a1, Slc7a1, Slc7a2, Slc7a5,
Slc7a6, Slc7a6os, Slc9a2, Slc9a7, Slco3a1, Slco4a1, Slco5a1, Slk, Slmap, Sltm, Slx9, Smad1, Smad2, Smad3, Smad4, Smad5, Smad6, Smad7, Smad9, Smap1, Smarca4, Smarca5, Smarcad1, Smarcb1, Smarcc1,
Smarcc2, Smarcd3, Smarce1, Smchd1, Smdt1, Smg1, Smg6, Smg9, Smim13, Smim14, Smim19, Smoc1, Smox, Sms, Smurf1, Smurf2, Smyd2, Smyd4, Snai1, Snap29, Snap47, Snd1, Sned1, Snrk, Snrnp35,
Snrnp70, Snrpa1, Snta1, Snupn, Snx10, Snx13, Snx14, Snx16, Snx17, Snx18, Snx21, Snx24, Snx29, Snx3, Snx5, Snx7, Snx8, Snx9, Socs1, Socs2, Socs3, Socs4, Socs5, Socs6, Socs7,
Sod1, Sos1, Sos2, Sowahb, Sowahc, Sox12, Sox13, Sp1, Sp3, Sp4, Sp6, Spag4, Spag9, Spart, Spast, Spata1, Spata31e2, Spats2, Spcs3, Spdya, Spdye4b, Specc1, Specc1l, Speg, Spg21,
Sphk1, Spice1, Spindoc, Spint1, Spns2, Sppl3, Spred1, Sprtn, Spry2, Spryd7, Spsb1, Spsb4, Sptan1, Sptbn1, Sptbn4, Sptlc2, Sptssa, Sqle, Sra1, Srcap, Srd5a1, Srd5a3, Srebf1, Sri, Srm,
Srp9, Srpk1, Srpra, Srr, Srrd, Srrm2, Srsf1, Srsf10, Srsf11, Srsf2, Srsf3, Srsf4, Srsf5, Srsf6, Srsf9, Ss18, Ss18l1, Ssb, Ssbp1, Ssbp2, Ssbp3, Ssc4d, Ssh1, Ssh2, Ssr1,
Sstr2, Ssx2ip, St14, St3gal2, St3gal4, St3gal5, St7, St8sia4, St8sia5, Stag1, Stag2, Stam, Stam2, Stambpl1, Stard3nl, Stard6, Stard7, Stard9, Stat3, Stat5a, Stat5b, Stat6, Stau1, Stau2, Stc2,
Steap3, Stim1, Stim2, Stk10, Stk17b, Stk35, Stk38, Stk38l, Stk39, Stkld1, Stmn1, Stn1, Ston2, Stox1, Stox2, Strbp, Strn3, Strn4, Stt3b, Stx11, Stx12, Stx2, Stx3, Stx4a, Stx7,
Stxbp1, Stxbp5, Stxbp6, Styk1, Styx, Suclg2, Suco, Sugp2, Sulf2, Sumf1, Sumo2, Sumo3, Sun1, Sun2, Supt3, Supt4a, Surf4, Susd4, Susd6, Suv39h2, Svil, Swt1, Syde2, Syk, Syn1,
Syncrip, Syne2, Syne3, Synj1, Synm, Synrg, Sypl1, Sys1, Syt12, Syt2, Syt7, Syt9, Szt2, Tab2, Tacc1, Tada1, Tada2a, Tada2b, Taf10, Taf11, Taf1c, Taf4, Taf5l, Taf6l, Taf9,
Tagln2, Tal1, Tanc1, Tanc2, Tango2, Taok1, Taok2, Taok3, Tap1, Tapt1, Tarbp1, Tas1r1, Tasor2, Tatdn2, Tax1bp1, Tbc1d1, Tbc1d10b, Tbc1d12, Tbc1d13, Tbc1d14, Tbc1d15, Tbc1d2, Tbc1d20, Tbc1d24, Tbc1d5,
Tbc1d8, Tbc1d9, Tbc1d9b, Tbk1, Tbkbp1, Tbl1x, Tbl1xr1, Tbl2, Tbpl1, Tbx3, Tcaim, Tcea1, Tcf12, Tcf24, Tcf4, Tcf7l2, Tcirg1, Tcp11, Tcta, Tcte2, Tdp2, Tdrd3, Tdrd7, Tead3, Teddm2,
Tef, Telo2, Ten1, Tent2, Tent4a, Tent4b, Tent5a, Terf2, Tesk1, Tesmin, Tet2, Tet3, Tex10, Tex15, Tex264, Tex30, Tfap2c, Tfb2m, Tfdp2, Tfeb, Tfg, Tfrc, Tgfa, Tgfb1, Tgfb2,
Tgfbr1, Tgfbrap1, Tgif1, Tgs1, Thada, Thap4, Thap7, Them4, Thg1l, Thoc1, Thoc6, Thoc7, Thop1, Thumpd3, Ticam2, Tifa, Tigd2, Tigd5, Timm9, Timp2, Tiparp, Tirap, Tjp1, Tjp2, Tkt,
Tlcd1, Tlcd3a, Tle1, Tle3, Tle4, Tle5, Tlk1, Tlk2, Tlnrd1, Tm2d2, Tm2d3, Tm9sf2, Tm9sf3, Tmbim1, Tmbim4, Tmcc1, Tmcc2, Tmcc3, Tmed2, Tmed8, Tmeff1, Tmem106b, Tmem106c, Tmem116, Tmem117,
Tmem120a, Tmem120b, Tmem123, Tmem126a, Tmem131, Tmem131l, Tmem132a, Tmem135, Tmem164, Tmem165, Tmem168, Tmem170b, Tmem175, Tmem179, Tmem179b, Tmem184b, Tmem185b, Tmem191, Tmem192, Tmem198, Tmem200b, Tmem201, Tmem229b, Tmem238, Tmem240,
Tmem243, Tmem25, Tmem256, Tmem260, Tmem263, Tmem266, Tmem267, Tmem268, Tmem271rt, Tmem33, Tmem41a, Tmem42, Tmem43, Tmem50b, Tmem54, Tmem60, Tmem62, Tmem63a, Tmem64, Tmem65, Tmem68, Tmem97, Tmem9b, Tmie, Tmod3,
Tmpo, Tmppe, Tmsb10, Tmtc4, Tmx1, Tmx4, Tnfaip2, Tnfaip3, Tnfaip8l1, Tnfrsf11a, Tnfsf12, Tnfsf9, Tnfsfm13, Tnik, Tnip1, Tnip2, Tnk2, Tnks2, Tnpo1, Tnpo3, Tnrc6c, Tob1, Toe1, Tom1, Tom1l2,
Tomm70a, Top1, Top2b, Top6bl, Topbp1, Tor1aip1, Tpd52, Tpgs2, Tpk1, Tpm1, Tppp, Tpr, Tprg1l, Tprkb, Tprn, Tpst2, Tpt1, Trabd, Traf2, Traf3, Traf4, Traf5, Traf6, Trafd1, Trak2,
Tram1, Tram2, Trank1, Trap1, Trappc10, Trappc6a, Trdmt1, Trf, Trib1, Trib2, Trim11, Trim13, Trim14, Trim17, Trim24, Trim25, Trim3, Trim36, Trim37, Trim39, Trim44, Trim59, Trim67, Trim7, Trio,
Triobp, Trir, Trmo, Trmt10a, Trmt10c, Trmt1l, Trmt2a, Trmt6, Trmu, Trnau1ap, Trnp1, Trp53bp2, Trp53i11, Trp53i13, Trp53inp1, Trp53rka, Trp53rkb, Trpc4ap, Trpm7, Trpm8, Tsc2, Tsc22d1, Tsc22d2, Tsen2, Tsen54,
Tsfm, Tsg101, Tsga10, Tshz3, Tsn, Tsnax, Tspan13, Tspan14, Tspan15, Tspan17, Tspan18, Tspan4, Tspan5, Tspan7, Tssk3, Tstd2, Ttc14, Ttc19, Ttc28, Ttc3, Ttc33, Ttc34, Ttc39a, Ttc39b, Ttc39d,
Ttc41, Ttc7, Ttf2, Ttl, Ttll11, Ttll4, Ttll5, Ttpal, Ttyh2, Tuba8, Tubb6, Tubg1, Tubgcp2, Tubgcp4, Tulp4, Tusc1, Tusc3, Tut4, Tvp23b, Twnk, Twsg1, Txlna, Txn1, Txn2, Txndc11,
Txndc16, Txndc5, Txnip, Txnl1, Txnl4a, Txnrd1, Txnrd2, Tyro3, U2af1, Uap1, Uap1l1, Uba6, Ubald1, Ubald2, Ubap2l, Ubash3b, Ubb, Ubc, Ube2b, Ube2d1, Ube2d3, Ube2e1, Ube2e2, Ube2e3, Ube2f,
Ube2g1, Ube2g2, Ube2h, Ube2i, Ube2j1, Ube2k, Ube2m, Ube2n, Ube2q1, Ube2q2, Ube2r2, Ube2s, Ube2v2, Ube3a, Ube3c, Ubfd1, Ubl3, Ubl4a, Ubn1, Ubn2, Ubp1, Ubqln1, Ubqln2, Ubr2, Ubr5,
Ubtd1, Ubtd2, Ubxn1, Ubxn2a, Ubxn4, Uchl5, Uck1, Uck2, Ufl1, Ufsp2, Ugcg, Ugdh, Uggt1, Ugp2, Uhmk1, Uhrf2, Uimc1, Ulk2, Unc119, Unc13a, Unc13b, Unc50, Unc5b, Ung, Unkl,
Upf1, Upp2, Uqcc5, Uqcrq, Urb2, Urgcp, Uri1, Urod, Usb1, Usf2, Uso1, Usp1, Usp10, Usp12, Usp14, Usp15, Usp18, Usp19, Usp2, Usp22, Usp24, Usp25, Usp27x, Usp28, Usp3,
Usp31, Usp32, Usp33, Usp34, Usp35, Usp36, Usp4, Usp40, Usp42, Usp47, Usp48, Usp49, Usp6nl, Usp8, Uspl1, Utp14b, Utp3, Utp4, Uvssa, Uxs1, Vac14, Vamp2, Vamp3, Vamp4, Vamp8,
Vapa, Vapb, Vars1, Vat1, Vav2, Vav3, Vcpkmt, Vdac1, Vdac2, Vdac3, Vegfc, Vezt, Vgf, Vgll4, Vhl, Vim, Vipr1, Vkorc1, Vkorc1l1, Vma21, Vma22, Vmn1r4, Vopp1, Vps13a, Vps13b,
Vps13c, Vps16, Vps26a, Vps26c, Vps29, Vps33b, Vps36, Vps37a, Vps37b, Vps37c, Vps54, Vps8, Vrk2, Vsig10, Vsir, Wac, Wapl, Wasf1, Washc4, Wasl, Wbp1, Wbp4, Wdfy3, Wdhd1, Wdr1,
Wdr12, Wdr26, Wdr33, Wdr4, Wdr41, Wdr47, Wdr5, Wdr53, Wdr89, Wdr90, Wdr91, Wdsub1, Wdtc1, Wee1, Wfdc3, Whrn, Wipf1, Wipi2, Wnt1, Wnt2b, Wnt9a, Wrap73, Wrn, Wrnip1, Wsb2,
Wtap, Wwc2, Wwp1, Xk, Xpa, Xpc, Xpnpep1, Xpo1, Xpo4, Xpo6, Xpo7, Xpot, Xrcc6, Xxylt1, Xylt2, Yaf2, Yars1, Yars2, Ybx3, Ydjc, Yeats4, Yes1, Yif1b, Yipf2, Yipf4,
Yipf5, Yjefn3, Ykt6, Ypel1, Ypel2, Ypel3, Yrdc, Ythdc1, Ythdf2, Ywhab, Ywhag, Ywhah, Ywhaq, Ywhaz, Yy1, Zbed4, Zbtb1, Zbtb12, Zbtb14, Zbtb16, Zbtb18, Zbtb20, Zbtb21, Zbtb25, Zbtb33,
Zbtb38, Zbtb41, Zbtb44, Zbtb46, Zbtb49, Zbtb7a, Zbtb7b, Zbtb7c, Zbtb8os, Zbtb9, Zc2hc1a, Zc3h12c, Zc3h15, Zc3h18, Zc3h4, Zc3h6, Zc3h7a, Zc3hav1, Zcchc2, Zcrb1, Zcwpw1, Zdhhc14, Zdhhc17, Zdhhc18, Zdhhc2,
Zdhhc20, Zdhhc21, Zdhhc3, Zdhhc5, Zdhhc9, Zeb1, Zfand3, Zfand5, Zfas1, Zfat, Zfp106, Zfp119b, Zfp12, Zfp148, Zfp184, Zfp213, Zfp217, Zfp248, Zfp263, Zfp275, Zfp277, Zfp28, Zfp280d, Zfp282, Zfp292,
Zfp318, Zfp326, Zfp341, Zfp36l1, Zfp36l2, Zfp382, Zfp384, Zfp395, Zfp397, Zfp41, Zfp438, Zfp451, Zfp516, Zfp518b, Zfp523, Zfp524, Zfp532, Zfp553, Zfp568, Zfp592, Zfp597, Zfp617, Zfp62, Zfp637, Zfp639,
Zfp644, Zfp652, Zfp655, Zfp664, Zfp667, Zfp672, Zfp68, Zfp69, Zfp696, Zfp703, Zfp704, Zfp706, Zfp715, Zfp740, Zfp746, Zfp777, Zfp786, Zfp800, Zfp82, Zfp821, Zfp839, Zfp866, Zfr, Zfr2, Zfx,
Zfyve16, Zfyve28, Zfyve9, Zhx1, Zhx2, Zkscan17, Zmat3, Zmiz1, Zmiz2, Zmym5, Zmym6, Zmynd11, Zmynd12, Zmynd19, Znfx1, Zng1, Znhit6, Znrf1, Znrf2, Znrf3, Zranb1, Zscan29, Zswim5, Zswim6, Zswim7,
Zswim8, Zxdc, Zyg11a, Zyx, Zzz3

Transcription factor: Hes1 (hes family bHLH transcription factor 1)
